# ZNF654 (zinc finger protein 654)

Organism: Homo sapiens
Source: ChEA3 tissue library, retina
Content: genes co-expressed with the factor in samples of this tissue

Co-expressed genes (300):
ARID4B, PHF3, RLF, IPMK, RP11-213G2.3, CNOT6L, RBAK, DYRK2, TTC21B, SAMTOR, ARB2A, ARMC8, RSBN1, TOP2B, CREB1, LATS1, AKT3, BTAF1, PCM1, ACVR2A, RALGPS2, STAG1, PTAR1, MON2, EPC2,
ZNF197, PAN3, MATR3, ZNF721, XRN1, ZNF638, ZNF510, ZNF292, FRYL, MAP4K3, USP47, ZBTB44, MED13L, BCLAF1, CSRNP3, RB1CC1, FZD3, N4BP2, RCOR3, ZMYM2, FAM184A, SKIL, NBEA, ZNF354C, PDIK1L,
NHLRC2, RSF1, PHIP, TTLL7, RFX3, ZNF879, LCORL, ZNF644, ANKRD26, SNAPC3, ZNF678, STXBP5L, CLASP2, C9orf72, DENND1B, RBM12B, WDFY3, ZBTB18, CEP290, PCMTD1, PDS5B, CEP85L, GTF2I, ZDHHC17, SP4,
EMSY, TBL1XR1, ATF7IP, TET1, PIKFYVE, MSL2, AMER2, ZBTB41, TSLIG2, ZBTB10, ZNF484, JMY, CENPC, ERCC6L2, KDM5B, MEIS1, METTL14, PPM1A, CILK1, DENND4C, CAND1, KMT5B, ZNF518B, SF3B1, MARCHF1,
BBIP1, DST, TRDMT1, CXXC4, DPY19L2, ZNF214, ATAD2B, ZNF148, PIK3CA, TASOR, SMARCA5, ZFP37, CHD7, CLHC1, INTS8, NAA16, ZBTB37, ARL6, RASA2, ZNF608, ATM, CNOT7, NAA35, P2RY1, MIER3,
SPAST, PCF11, ZNF518A, ZMYM5, PGAP1, GLCCI1, NEK4, AGO4, BOD1L1, KIAA1958, SENP6, RSBN1L, PHF20L1, TRIM33, RP11-33B1.1, TMEM244, LCA5, NR1D2, IKZF5, TTC32, ZBED8L, ZEB1, NSD3, NIPBL, HFM1,
PTPN4, CCNT2, RPL12P30, KMT2E, RAB11FIP2, POU2F1, SCAF11, CARF, CERKL, AFTPH, UBR5, LZTFL1, ANGPTL1, PIBF1, YTHDC1, CEP295, LARP1B, GPM6A, BTBD8, ATF2, NRCAM, PAPOLG, ZSCAN23, SSBP2, ZNF655,
PMS1, DOP1A, AUH, PLCL2, ZBTB11, FBXO30, PRPF18, BDP1, SUGT1, KAT6B, THAP9, BAZ2B, RASGEF1B, THSD7A, GPBP1, RORB, TRAPPC13, PPP6R3, ZNF12, ZNF138, HCFC2, ZFP62, XPA, UBXN7, CRBN,
DCAF17, MAP3K4, GNPDA2, OSGEPL1, ZNF502, AASDH, RBBP4, SPICE1, TRIM9, ZNF454, GKAP1, NPY1R, MAGI1, FBXW7, ELF2, RASA1, CEP97, CRB1, U2SURP, KRIT1, PGGT1B, ZSCAN12, CPSF6, PPP4R3B, SP3,
KPNA1, BHLHE22, CRYBG3, UBR3, TUT4, NPAT, CNTRL, LHX9, LGR4, EPHA3, ARL5A, NUCKS1, CHD1, STAU2, CH17-64J14.4, B3GLCT, KLF12, ZFYVE16, ZNF141, PPP1R9A, CCNG2, CDC40, ZNF704, CAPN7, FBXO3,
KIF1B, QTMAN, BLTP1, SMIM13, AFF4, VPS36, PPM1L, REV1, TXNDC16, SRPK2, LRP6, KDM5A, CADPS, PEX1, TMEM170B, LCOR, CASD1, REPS1, SNX13, ATP2B1, GS1-304P7.2, RP11-3B12.4, UBN2, ID4, BIRC6,
TRIM13, ARL5B, CCDC181, DCAF16, OGA, TUT7, SLC36A4, SENP7, SECISBP2, CEP350, ZCCHC10, BRAF, TMEM161B, MICU3, CDH12P2, EFCAB7, RC3H1, IKZF2, MAGI3, MPDZ, RC3H2, EPM2AIP1, SREK1IP1, PKN2, CREBZF
